# stimulatory killer cell immunoglobulin-like receptor signaling pathway

Organism: Mus musculus
Source: Gene Ontology annotations
Aspect: biological process
Evidence codes: IEA electronic annotation; ISO sequence orthology; ISS sequence or structural similarity

The series of molecular signals initiated by a ligand binding to a killer cell immunoglobulin-like receptor capable of cellular activation.

Genes annotated directly (1):
- Tyrobp (TYRO protein tyrosine kinase binding protein): involved in, ISS; IEA; ISO

Identifier: GO:0002222
Synonyms: stimulatory killer cell immunoglobulin-like receptor signalling pathway; stimulatory KIR signaling pathway
Parent terms: is a innate immune response activating cell surface receptor signaling pathway
